Relations of Homo sapiens GPRC5C in curated interaction databases, through Pathway Commons

GPRC5C interacts with ABHD16A (BIND/IntAct/BioGRID/HPRD) [PMID 14667819]; ADGRE5 (BioGRID) [PMID 33961781]; ADORA2B (BioGRID) [PMID 33961781]; AHCY (IntAct) [PMID 28877994]; APPBP2 (IntAct/BioGRID) [PMID 32296183]; ARF6 (BioGRID) [PMID 34079125]; ARL1 (BioGRID) [PMID 35844135]; B4GAT1 (IntAct/BioGRID) [PMID 28514442, 33961781]; BAG1 (IntAct/BioGRID) [PMID 28514442]; BAIAP2L1 (IntAct/BioGRID) [PMID 28514442, 33961781]; BRICD5 (BioGRID) [PMID 33961781]; BSCL2 (BioGRID) [PMID 33961781]; BTBD9 (IntAct/BioGRID) [PMID 28514442, 33961781]; C17orf75 (IntAct/BioGRID) [PMID 28514442, 33961781]; C5AR1 (BioGRID) [PMID 33961781]; CACNG1 (BioGRID) [PMID 33961781]; CFTR (IntAct) [PMID 36012204]; CLEC2D (BioGRID) [PMID 33961781]; CLRN2 (BioGRID) [PMID 33961781]; CTTN (IntAct) [PMID 28877994]; CYP26B1 (BioGRID) [PMID 33961781]; DUOXA2 (BioGRID) [PMID 33961781]; ESR1 (IntAct/BioGRID) [PMID 31527615]; ESR2 (BioGRID) [PMID 29509190]; FAM8A1 (IntAct/BioGRID) [PMID 28514442, 33961781].
GPRC5C interacts with FFAR1 (BioGRID) [PMID 33961781]; FHL2 (IntAct/BioGRID) [PMID 28514442, 33961781]; FMO1 (BioGRID) [PMID 33961781]; FPR2 (BioGRID) [PMID 33961781]; GAL3ST2 (BioGRID) [PMID 33961781]; GCGR (BioGRID) [PMID 33961781]; GDPD5 (IntAct/BioGRID) [PMID 28514442, 33961781]; GJA3 (BioGRID) [PMID 33961781]; GJA8 (BioGRID) [PMID 33961781]; GOLPH3 (IntAct/BioGRID) [PMID 28514442, 33961781]; GOLPH3L (IntAct/BioGRID) [PMID 28514442, 33961781]; GP5 (BioGRID) [PMID 33961781]; GPR173 (BioGRID) [PMID 33961781]; GPR182 (BioGRID) [PMID 33961781]; GPR35 (BioGRID) [PMID 33961781]; GPR45 (BioGRID) [PMID 33961781]; GPRC5B (BioGRID) [PMID 33961781]; HLA-DQA1 (BioGRID) [PMID 33961781]; HSPA8 (BioGRID) [PMID 32687490]; HTR1B (BioGRID) [PMID 33961781]; HTR2C (IntAct/BioGRID) [PMID 28514442, 33961781]; IFITM1 (BioGRID) [PMID 34709727]; IFITM3 (BioGRID) [PMID 34709727]; IPPK (IntAct/BioGRID) [PMID 28514442, 33961781]; ITGA8 (BioGRID) [PMID 33961781].
GPRC5C interacts with KCNK3 (IntAct) [PMID 36012204]; KIAA2013 (BioGRID) [PMID 33961781]; KRAS (BioGRID) [PMID 34079125]; LAMP2 (BioGRID) [PMID 34079125]; LAMP3 (BioGRID) [PMID 34079125]; LAMTOR1 (BioGRID) [PMID 34079125]; LCTL (BioGRID) [PMID 33961781]; LMBR1L (BioGRID) [PMID 31073040]; LPAR1 (IntAct/BioGRID) [PMID 26186194, 28514442]; LPAR2 (BioGRID) [PMID 33961781]; MARCHF2 (BioGRID) [PMID 33961781]; MARCKS (BioGRID) [PMID 34079125]; MIA2 (IntAct/BioGRID) [PMID 28514442, 33961781]; MLNR (BioGRID) [PMID 33961781]; NAPA (IntAct) [PMID 28877994]; NAPG (IntAct) [PMID 28877994]; NIPAL1 (BioGRID) [PMID 33961781]; NMT1 (IntAct/BioGRID) [PMID 28514442, 33961781]; NMT2 (IntAct/BioGRID) [PMID 28514442, 33961781]; NNT (IntAct/BioGRID) [PMID 28514442, 33961781]; NPC1 (BioGRID) [PMID 33144569]; OLA1 (IntAct) [PMID 17353931]; OPALIN (BioGRID) [PMID 33961781]; P2RY1 (BioGRID) [PMID 33961781]; PCYT1A (IntAct/BioGRID) [PMID 28514442, 33961781].
GPRC5C interacts with PHGDH (IntAct) [PMID 28877994]; PLEKHA7 (IntAct) [PMID 28877994]; PTAFR (BioGRID) [PMID 33961781]; PXK (IntAct/BioGRID) [PMID 28514442, 33961781]; RAB11A (BioGRID) [PMID 34079125, 35271311]; RAB2A (BioGRID) [PMID 34079125]; RAB4A (BioGRID) [PMID 34079125]; RHOG (BioGRID) [PMID 31871319]; RHOQ (BioGRID) [PMID 31871319]; RHOU (BioGRID) [PMID 31871319]; RPN1 (IntAct) [PMID 28877994]; RPRD1B (IntAct) [PMID 28877994]; RPSA (IntAct) [PMID 28877994]; RRBP1 (IntAct) [PMID 28877994]; RSPRY1 (IntAct) [PMID 28877994]; SAFB (IntAct) [PMID 28877994]; SCAMP2 (BioGRID) [PMID 33961781]; SDC4 (IntAct) [PMID 28877994]; SEC13 (IntAct) [PMID 28877994]; SEC23A (IntAct) [PMID 28877994]; SEC23B (IntAct) [PMID 28877994]; SEC24C (IntAct) [PMID 28877994]; SEH1L (IntAct) [PMID 28877994]; SEMA7A (IntAct) [PMID 28877994]; SEPHS1 (IntAct) [PMID 28877994].
GPRC5C interacts with SEPTIN2 (IntAct) [PMID 28877994]; SEPTIN7 (IntAct) [PMID 28877994]; SERINC2 (BioGRID) [PMID 33961781]; SERPINH1 (IntAct) [PMID 28877994]; SET (IntAct) [PMID 28877994]; SETD1A (IntAct) [PMID 28877994]; SF1 (IntAct) [PMID 28877994]; SFPQ (IntAct) [PMID 28877994]; SGF29 (IntAct) [PMID 28877994]; SGTA (IntAct) [PMID 28877994]; SH3GL1 (IntAct) [PMID 28877994]; SH3KBP1 (IntAct) [PMID 28877994]; SHKBP1 (IntAct) [PMID 28877994]; SIPA1L3 (IntAct) [PMID 28877994]; SLBP (IntAct) [PMID 28877994]; SLC22A4 (BioGRID) [PMID 33961781]; SLC39A4 (BioGRID) [PMID 26186194, 33961781]; SLC7A1 (IntAct/BioGRID) [PMID 28514442]; SMN1 (IntAct) [PMID 28877994]; SMN2 (IntAct) [PMID 28877994]; SMTN (IntAct) [PMID 28877994]; SNRNP70 (IntAct) [PMID 28877994]; SNW1 (IntAct) [PMID 28877994]; SNX17 (IntAct/BioGRID) [PMID 28514442]; SNX9 (IntAct) [PMID 28877994].
GPRC5C interacts with SORBS1 (IntAct) [PMID 28877994]; SORBS2 (IntAct) [PMID 28877994]; SPINT1 (IntAct) [PMID 28877994]; SPPL2B (IntAct/BioGRID) [PMID 28514442, 33961781]; SPTAN1 (IntAct) [PMID 28877994]; SPTBN1 (IntAct) [PMID 28877994]; SQSTM1 (IntAct) [PMID 28877994]; SRC (IntAct) [PMID 28877994]; SRRM2 (IntAct) [PMID 28877994]; SRRT (IntAct) [PMID 28877994]; SSR1 (IntAct) [PMID 28877994]; STOML2 (IntAct) [PMID 28877994]; STON2 (IntAct) [PMID 28877994]; STX7 (BioGRID) [PMID 34079125]; SYNE4 (IntAct/BioGRID) [PMID 26186194, 28514442, 33961781]; SYNGR1 (BioGRID) [PMID 33961781]; TACR1 (IntAct/BioGRID) [PMID 28514442, 33961781]; TBL2 (BioGRID) [PMID 33961781]; TCAF1 (BioGRID) [PMID 33961781]; TMEM171 (IntAct/BioGRID) [PMID 26186194, 28514442, 33961781]; TMEM184A (BioGRID) [PMID 33961781]; TMEM30B (IntAct/BioGRID) [PMID 28514442, 33961781]; TMEM63A (IntAct/BioGRID) [PMID 28514442, 33961781]; TMEM79 (BioGRID) [PMID 33961781]; TNFRSF13B (BioGRID) [PMID 33961781].
GPRC5C interacts with TNFRSF1A (IntAct/BioGRID) [PMID 28514442, 33961781]; TNFSF18 (BioGRID) [PMID 33961781]; TNFSF8 (BioGRID) [PMID 33961781]; TSPAN15 (BioGRID) [PMID 33961781]; TTYH1 (BioGRID) [PMID 33961781]; VIPR2 (IntAct/BioGRID) [PMID 28514442, 33961781]; ZNF277 (IntAct) [PMID 17353931].